Organism: Homo sapiens
Source: Enrichr library ChEA 2022
Set type: target genes near binding peaks of a transcription factor in ChIP experiments
Resource: https://maayanlab.cloud/chea3/

Genes (1640):
OR4S1, KLF9, WFDC2, VN1R1, PPP1R3D, POLDIP2, ZNF365, MAMDC2, ZNF358, KIF25, GLUL, ABHD10, OR10V1, SPN, ZBTB1, CCDC27, SLC2A2, CNTF, SPOCK2, LMBR1L, AGXT, ECHDC1, IFT20, BACH2, GIMAP7,
PGBD5, NLK, BTNL9, EIF4A1, IL1R1, TOP3A, ZNF165, KLHDC8A, TPP1, SPIRE1, HLA-G, SLC18A1, ANG, ANP32E, TEK, SYNPR, RP9, USP5, KLF13, LCE2A, CYFIP1, EPHA7, GABBR2, AGTR1, SHC4,
TNFRSF8, RNASE4, SORBS2, TIMM17A, PGA5, PLEKHH1, NUMB, MAGI3, RGS10, CACNG2, WNT5B, MCEMP1, TTC1, LAPTM4B, OR4F3, BATF, KIR2DS4, NOMO1, MECP2, NELL1, REXO1, MRPL46, GFI1B, ANKRD45, OXER1,
TLN1, L2HGDH, RNF6, OLFM4, CDRT4, LRRC51, CDKN1A, ACTA1, AP3M2, PRRT3, OR2T27, SURF6, CDX1, INTS7, ABCA7, LEMD1, OR5M11, PGK2, MPP4, SNX11, PIGT, FAHD1, OPHN1, ANGPTL6, CES1,
IFT81, DSCAM, TBX22, SYTL5, IRF6, DTX3L, NOAZFP, ZBTB25, HNMT, KRTAP23-1, RAI14, AUP1, GGA3, ACYP1, NADSYN1, PDE4D, ARL4A, MBD3L2, GPR158, TXNDC12, JPH1, BCL6, MRFAP1, MRPL33, GOLPH3L,
SULT1C2, BMP10, HAL, LYSMD2, BMP4, UBAP2L, MPP1, ANP32A, ZNF587, CD69, VPREB3, GPR19, HLA-A, KCTD10, NDUFA3, ZNF384, SLC1A3, ZNF418, CA1, TRPC5, MAS1L, ADAM2, FABP7, LYST, ST3GAL5,
GPR55, ZNF564, DNAJB5, OR5B17, KRTAP10-11, STRN, PDILT, IL1RAPL2, ASPM, PLD5, DOCK8, SOX5, TMEM63B, BPI, OR13C2, ARSJ, TSHZ3, OR8U8, PLA2G1B, FZD3, AKAP14, TRIM16, LRFN5, SRM, VTN,
CNDP1, FOS, LIMS3, FBXW10, RNASE10, CSH2, PIP5K1A, GJA5, NHLRC2, EIF4EBP3, BCAS3, OR6S1, PSMC5, HOXC8, ESM1, FRMD5, KCNJ6, SFXN5, C1QL2, OR4F5, LAIR1, C1QTNF3, MBNL1, MS4A6A, LATS1,
MRPS12, CSF2RB, PRPS2, OR51B4, TLR3, PPBP, CCL11, LRRC8B, SIRPB1, PCDHGC5, ADAMTS17, LRRC8D, HINT1, SYT16, SPINT2, CNTNAP2, B3GALT5, RAB6C, MUS81, CST6, OTUB2, TF, BCAT1, CDCA3, ZNF71,
SLC25A25, KCNC4, ZNF540, AGL, CREB3, CNOT3, KCNA4, ADPGK, DCTD, GPSM3, NPR2, ZNF718, RGS12, KCNA3, TUB, PRAP1, MYT1L, XPO7, RFT1, SCML4, ABHD14B, MTMR3, DYNLT1, APOM, SLC35A4,
GTPBP1, MOG, KRT23, TSNAXIP1, TACR3, KRT3, S100P, PLEKHH2, TRIP11, OSCAR, PARD6B, SEC14L3, NTSR2, TOR3A, ARHGAP24, FCN1, SALL4, DOK2, LENG9, MYLK, TOMM34, ETFDH, PDZD7, TIPE3, FBXO32,
IL19, CEACAM7, OPN5, SYT12, OR11H12, ASPH, SORCS1, TRIM45, IGSF1, CERK, SPTY2D1, CCL16, RNASE3, ZNF709, ART3, LGALS9, TOP2A, PAX9, UBQLN3, SP3, PLA2G12B, CHST8, ZIC4, IL18, BOLA2,
CATSPER2, CARD14, OR51T1, TEAD4, PPAN, NSUN3, DEFB115, TSHZ1, KRTAP19-7, EDN3, PRG2, RPL36AL, TICAM2, CRYZL1, ELMO2, HBEGF, SMYD4, CCR5, LAMA3, OR13C9, KRTAP19-5, SLC18A2, KRTAP19-4, SLC39A11, MYNN,
SSNA1, HABP4, PSMA3, MRPS5, COL22A1, PLS1, SEMA4A, ZC3H10, NRG1, ARVCF, RNASE2, ALPK3, PHF6, DUSP21, PPM1A, OTX2, CPNE1, NEK6, NES, UCP2, MTMR1, NLGN3, AK2, SLC16A7, CST9,
ZNF277, TRIM25, MPZL1, OR2T3, SETD6, ACOT8, PKD1L1, OR2M2, CLDND1, SEMA3A, VASH1, BTBD7, PCDHGB6, KLK14, SMCP, GRB2, ZNF680, CSNK2B, SLC10A4, TJP2, KLHDC3, TEX13A, CD48, MPZ, CDC37L1,
BIN2, DEFB104A, OR5AU1, MAP3K12, SH2D3C, KCNK5, GHR, MTMR7, SAGE1, DNM2, PAX4, PTMA, NRG3, DMBT1, RNF20, CCDC3, NUMA1, ZNF609, SFPQ, NDUFA9, DOK5, CMA1, MYOCD, TCERG1, SPTAN1,
IL20, NUBP2, RAB11B, RANBP6, ATP13A4, ABCB9, CRB1, MNDA, KPNA1, ARHGDIA, SPRR2D, PKP2, COPZ2, TSSK4, DACH1, COX6B1, PC, TMED8, ARSG, MTRF1L, CLEC4M, PAGE3, EDF1, SERINC3, SEC23IP,
OR2F2, OR51A2, DKK4, ZNF70, ALG10, AMBN, LHPP, KRTAP12-4, ALG8, MOV10, GCLC, MED19, WDR5B, PNMA6A, ZNF142, PTGER4, DOCK4, OVOL1, DHX8, CKAP4, MGP, NFASC, SPATA17, PRR5, DNAJC19,
CTF1, LY6G5B, ZNF92, L1CAM, RAB5B, SCT, KIF4A, DEFB136, LRPAP1, OR4C12, KRTAP12-3, MUC13, PAEP, KRTAP8-1, SARM1, ANKRD7, MTTP, CFC1, LRRCC1, KRT1, P2RY14, POP4, CXCL3, ACSL5, ZNF536,
AKAP4, PXMP4, AAMP, MST1R, ANKHD1, ZSWIM4, ACSS2, DNAL4, EMILIN2, ZNHIT2, ESRRG, PARP6, ARG1, MAPK8IP2, CLDN12, ZDHHC21, PSKH1, CA8, TAAR1, SEPHS2, ASCC2, PRKAR2A, SCN7A, NIPSNAP3A, ZNF582,
CNTD1, IRS4, SLC29A2, MAGEA2, BMF, P2RY6, LAIR2, OR1D2, IL22RA2, LAYN, SOD3, YTHDC2, DCD, ORMDL2, USH2A, OR52E2, PPP3R2, TSPAN10, LY6K, XRN1, PNMA1, SLC39A1, CYP3A43, KRTAP2-4, PLA2G2D,
MAGEB10, TSPAN3, TNRC6A, PTTG2, TCF7L2, HRH2, SNX16, C6, NUP210, OR5M3, PTPN18, ZRANB3, USP16, PCF11, PADI2, PSMA6, SSX2, PTPRO, CLSTN2, LCE1E, TLE4, GPRC5B, HORMAD1, OR51M1, HSPA5,
PSMD3, LHCGR, RPRM, ADAM23, GYPE, PRKAG3, HADHA, ALDH4A1, SDHA, PAK1, FOXA1, MGLL, OR2L3, UBE2J1, AKAP6, RAP2B, PSMB3, DCTN4, DHCR7, CAV3, NUDT9, APTX, ZNF655, CDH26, PBX3,
CCL15, PCDHGC3, ISYNA1, HYAL1, RGS17, ZNF41, ZBTB43, CDH12, PRKCH, MX1, BCL7C, CCDC73, KCNC2, CCL4, TNKS2, PAQR3, CAND1, SPTLC2, OPRD1, KCNK6, WWOX, MRPS11, ZNF648, SLC6A1, SCARA5,
MYO1A, REG4, GLT1D1, HAGH, PARVG, MSI2, HSD3B1, TEX101, SAFB, SENP2, DDR2, SH2D4B, AGXT2, IKBKE, SLFN5, OR2A7, COPZ1, UBIAD1, PLEKHG3, RBBP6, SLC26A7, PIWIL2, EIF2A, ARFGEF2, FCGR1A,
BUB1, TEP1, CDH20, NOVA1, HPS4, ITIH5, LCP1, PRKACA, CBFB, RUMY1, SULT1A3, STARD7, KLF17, MS4A4A, POU2AF1, MSRA, ADORA1, ASB11, RBP3, ZSWIM3, LGR4, ZMAT4, PNKD, ARPC2, CNOT6L,
REG1B, PFDN1, OR13J1, IFITM1, FZD2, MTHFR, PPP3CB, NINJ2, ITFG2, THSD4, PLD3, EIF2AK3, SPATA19, HEYL, PREX1, ZNF485, DNAJC13, BTD, HELB, PAX6, ETV1, PLG, OR2T6, ATP6V0D2, CRYGB,
OR1N1, MC5R, SSX3, GPA33, CCDC28A, VGLL1, MAP6D1, PRMT2, MORC2, CHMP4C, ZNF550, FANCM, TYRO3, EHBP1, SEC14L1, DLK1, PREPL, KCNA6, SERPINA5, OR4B1, TRIM55, ZBP1, DQX1, MYOG, OR2A5,
TSC1, OXA1L, MRPL14, LHB, UNC5D, PACSIN2, PGAM4, ATP2B4, MEA1, OR5M10, OLFML3, OMA1, FYN, MANEAL, ZNF593, FBXW7, RFX4, ATP11B, PPM1B, RHOBTB3, ERMAP, TOE1, ANKRD35, RANBP10, LMO3,
TTBK2, LRRC15, SIPA1L3, ARHGAP6, SPRR3, GAS7, HMGB4, DLGAP2, MS4A1, SSX7, CHAF1A, FCN2, SPAG7, OR4A47, FOXR2, TRIM4, FBXL22, CASK, CEACAM6, DDI1, DGKI, PCDHB6, KRTAP10-5, SULT1A4, GALK2,
KCNAB1, ATM, NMU, KLRC3, LRRC37B, OR1S1, TRHR, NBR1, CAPN9, TM4SF5, NMNAT2, WFDC6, SIX6, ELMO1, GIMAP6, ZNF674, COQ9, FMO3, CREB3L4, KHDRBS3, TRIP10, OR5P3, ZNF691, EDA, NXPH2,
CLEC4F, WBP11, MRPL55, RASSF2, CXCL14, GEMIN4, ZFAND2B, ZSWIM1, ECH1, DEFB127, ARR3, UBA2, CAPZB, FMO4, FHIT, SEH1L, PCDHB10, PRKACG, CARD8, RAD18, PLEKHA6, NDUFB8, EVI5L, SPRED1, C8B,
OR2A14, TMEM25, RABGAP1L, SYP, AKAP3, AKAP8L, RP1, EMID1, MS4A7, OR10A3, ZNF613, FOXE1, COMTD1, ATF7IP2, ZNRF2, KATNAL2, R3HDM1, HLA-DQB2, TIAM1, RUVBL1, MTHFS, BTF3L4, NAV1, TEX12, MRPS7,
OR5C1, PCGF2, TNFAIP1, ZBTB20, SH3GL1, PAIP2, RBP2, ABHD14A, OR13C5, OR5B21, DAB1, WNT2, SLC41A1, UBE2E3, BMP1, GFER, PECR, PDCD2L, FAM53B, RGS3, PAX2, PHF14, PPFIA4, MRFAP1L1, ZFP28,
SP6, NAGLU, RNF175, RPS6KA5, KLF5, MAB21L1, CD180, ALKBH5, GKAP1, USP37, GPR150, TMED7, KLRC1, DYNLL2, OR5H15, GBF1, ADAMTS14, MYOZ2, OR4M1, SIM1, COL10A1, PRICKLE2, PPP2R2D, HLA-DPA1, IL38,
NPLOC4, RASGRF2, OIT3, ZNF398, FCRL2, INPP5A, CHI3L1, KCNE2, GYPC, CCDC43, RXRG, TMEM100, DUSP12, CHRNE, HSD17B7, CTSK, ZNF317, OR2T33, PARP8, NCSTN, BCAS1, FAT2, GPM6A, ZNF439, ANGPTL7,
TBX3, FKBP8, CCL3, CREG1, EFNA1, HMGN1, ZHX2, DNASE2B, ABL1, GDA, TAS2R40, ANKZF1, ZNF226, TMCC2, DYNLRB2, AAK1, STOM, TTLL2, CCR9, SUMO1, TRIM31, CABP5, ZDHHC12, AKR1B10, STK4,
DNAH5, PRPF19, CMTM5, FCER1A, VTI1A, TCN2, IRX5, SWAP70, CACNG1, GPX3, MTCH1, OR4L1, OR5AK2, BCS1L, SPA17, GRIN3A, CIDEB, OR9I1, EPM2AIP1, IFI44L, AR, NR4A3, SUMF2, OSBP, KLF8,
STX8, DCAKD, U2AF1L4, LAMC2, ZNF395, INTS4, GPRC5A, ZNF335, DCHS1, ERGIC3, WNT5A, GABRG3, YIF1B, KRT4, ZDHHC9, GCNT4, SYTL3, EHF, PDE1A, PITX3, KCNMB2, SUPT4H1, OR7A5, CSAG2, VPS36,
YBX1, ATPAF1, SPTBN2, SORBS1, ZNF281, ATP9A, COXFA4L2, RASAL2, AKAP13, PEX5, MRPS23, SAG, IFT80, XKR4, THBS4, HGS, F13A1, SP1, LYPLA1, MUTYH, SMTN, PSMC4, SH3BP4, CA6, RBM4,
HBP1, FKBP3, PDE4DIP, RPUSD3, LTB4R, OR5D14, HOXB3, TREX1, TMEM108, CCNB2, RHOJ, TARBP2, MC3R, YIPF1, RBMX, OR6B1, CACNB4, BNIPL, IL1A, MAOB, NOXO1, RHOD, DZIP1L, B3GNT8, CEACAM3,
CLIC2, OR13G1, ZNF595, OR8U1, ELAVL2, TRAIP, TFF3, MTRR, SH2D4A, UBE3B, KRTAP9-2, FAM9B, PRH1, ANXA4, CLIC1, BDNF, HLA-DPB1, CR1, UTP20, KCNJ8, RIBC1, SLAMF6, EXOC8, SLCO2A1, WWC2,
ZNF141, PMP22, ELSPBP1, BOLA2B, CACNA1A, CABYR, SCO2, TEX14, ZNF236, DIRAS3, PPFIBP1, AMT, GARNL3, HOXA2, BPGM, EXO1, FKBP14, DCLRE1A, JPH2, RFPL3, IL1RAPL1, UBQLN4, BSPRY, EDN1, ALDH7A1,
DOCK1, PRAMEF2, AMPD3, GREB1, SFXN2, PITX2, AMD1, OR12D3, ACTR1A, OR52E4, MAT2A, FBXO40, GYPA, SAP30, FLAD1, FCRL3, CAPN3, AGPAT1, DDX3X, SLC41A2, PKP1, RAB33A, HSPBAP1, OR4F21, TNFRSF19,
OR4K5, OR2G3, FBXO8, NPR3, EMB, PPIF, RPA4, FOXD4, CPA3, TDRD5, DMC1, CEP135, GPT2, OFD1, SLC9A7, OR4C46, CD300E, CDH16, APOA2, ABCG1, NOMO2, TNNC2, PCDHGA10, THUMPD1, TPO,
ZNF567, SDF2L1, PRCC, C1QTNF2, CDKN3, RGS20, CPA2, COL4A5, SNX2, SRPX, COL4A6, ZNF597, WFDC9, OR4K17, PNLIPRP1, PGBD4, OR6C65, OR1F1, DEFB121, SAP18, NFKBIE, SFTPC, UGP2, SIGLEC9, ASCL1,
LGALS3, MLH1, DACT1, REEP1, ALKBH3, LILRB1, OR8B4, MITF, IL9R, ARSF, PPM1K, MRPL49, SLC7A3, SLC2A9, NCK1, RGS4, FRMPD2, SFXN3, DIO1, SLC25A12, MGAM, BZW2, CLDN11, SYNJ1, SELE,
MAP3K15, ARL16, HDGFL1, UPK1B, GIP, PCDHA13, BBS1, THAP3, CHRNA1, TOMM40L, RSPRY1, GPR87, KIF22, LRRC28, ZNF431, SDHC, RABIF, NT5C1B, IGSF22, ST14, JTB, OR10T2, MEIS1, TAS2R3, MRPL9,
IFT56, LAX1, LGI1, KIF2B, NEUROD2, IGSF3, DUSP23, TBC1D10B, NR1I2, OR2W1, ZNF229, NIPSNAP1, MFAP3L, SLC43A3, TOPBP1, ZNF513, COX6C, CAPSL, RAD54L2, ITGB3, BMP3, FSIP1, KLHL5, ZIC1, RHOU,
LECT2, TNS3, S100A11, INCA1, LIX1L, ZNF679, ENPEP, UVRAG, HMGCS2, CIAPIN1, TNFSF8, SLC24A4, MAP1LC3C, ECM1, SERPING1, APIP, CENPA, SNTG2, RBMS3, EFCAB3, UGT1A3, PGLYRP1, OR10A4, DUSP10, IWS1,
NPAT, PACRG, BMP8A, CD300LB, ZNF695, SPSB3, RPS9, SRPRB, DEFA1, MMP20, ADORA3, PRPF38B, SFTPA1, LAMB3, GABRB3, OAZ3, SPDYC, ENSA, F11R, ICOS, CHAF1B, OR10G2, METTL4, S100A10, TRAFD1,
SBDS, LY86, NPB, RBP1, FAM47B, SERP1, ARMCX4, RUNX1T1, NAP1L2, KIFAP3, GPR108, ELK4, RNF14, CLCA2, ZNF639, SOX17, CNNM4, TAS2R38, SARS2, BCL2L1, TM4SF1, RAD51C, GPR37, PHACTR1, OTUD5,
TES, TIMM10, CFL1, LRSAM1, PTAFR, RYK, NCKIPSD, CHST2, TNRC6B, FHL3, SLC6A14, GDAP1L1, ST8SIA1, SOX9, TPRX1, KLK8, ZBTB10, USP54, STARD13, CD46, OR1L1, OR5M8, DLG2, ZNF530, TMEM60,
LHX8, SLC13A4, CAMK1G, ATP6AP1, PWP1, PRDM13, PRKD1, PRDM7, HERPUD1, GIMAP8, PTGER2, ARSK, NHLH1, TLN2, LRRC2, WBP1, OR2T10, CYP2C18, RBM19, ZNF681, CD8A, KIF12, HAO1, LBR, PLA2G5,
CDC25C, GAB3, DIABLO, MTFR1, SLC2A8, SLC9A6, ADHFE1, HGD, GRAP, HTR2A, PDIA6, HSPG2, FBXO16, HSD11B1, ZNF208, HMX1, MLANA, OR2AG1, NFE2L1, GNG2, CAPN5, ZNF8, MRPL15, FABP5, RETNLB,
EHD1, SULT1C3, KPNA4, SHMT2, ARL3, ASTN2, MSH5, RFX1, PDIA5, CCDC68, PODN, FREM2, SCAMP3, SPRY1, A4GNT, ILKAP, OR11H1, TM7SF3, IL4R, IDS, MEOX1, MAD2L2, MANBAL, CAPN13, ITSN2,
OR2A12, TRAPPC2, SFTPA2, FLNC, PDYN, CCL14, CLCN6, THOC3, PLGLB2, MBTD1, FUT9, SGK3, PHOSPHO2, ZYX, DEFA3, CPNE8, TEX2, RYR1, NMT1, CAD, RNF5, PHTF2, FMNL3, OR1B1, DAPK2,
TLE1, TMEM26, TSC22D3, HTR4, MS4A6E, CBX5, CDK4, CKAP2, PDHX, PDZD2, PHEX, RASSF8, FCGR2A, GPHB5, SLC5A2, HTRA2, ZNF449, SPTBN1, LILRA1, CLDN18, SLC22A14, ASPSCR1, PLEKHA8, HFM1, OSBPL2,
ITGA4, PRRG3, MYO1D, PARP9, TERT, SLC6A13, CHST7, NR0B1, CLCN1, SOS2, SLC35B1, MAX, PACSIN3, ALG1, PXDNL, ATF7, SLC25A35, ACP5, MGAT2, ZP4, OR5AN1, SETMAR, RHOH, GPX2, CCT3,
ALDH2, CP, GPR45, E2F1, PLGLB1, TOX, ORMDL3, FAM90A1, SPRR1B, DDX17, CYB561D1, CHRNB2, TAF1C, APLP2, LPA, BBX, FAM111B, OR5B3, TXNIP, HADHB, NSMCE1, FGFR1OP2, HYDIN, DES, JUP,
GLRA3, MAS1, STK38L, ZNF410, CNTN1, ECE2, MYO5A, CMAS, IVNS1ABP, SIPA1L2, DNAJB14, KLK1, RORA, GNPNAT1, GLI2, MS4A2, RAB11FIP2, ASCL4, DRC2, PCDHB11, CD38, LGMN, CHRM5, YIF1A, GSTA1,
SLC23A2, NR2C2, CLN3, CHIA, SRGAP2, GRB14, GMCL1, SIRPA, SUFU, PARP2, JOSD1, OR10P1, S100A8, TDRKH, CCL28, TAS2R4, TMEM14C, TM4SF18, LMTK2, GH2, ACY3, MAP3K11, PHOX2A, PLAT, GJA8,
MYH3, SIRT5, TKT, ITSN1, RABGGTA, APBA2, GPR12, LSG1, FBLN5, TAGAP, ADH1B, CYP26C1, TMEM64, WIPI2, PCDHGC4, CTDP1, STX17, SIL1, PROKR1, TCEAL3, PPP2R5A, TNFSF4, FGF6, AFG2B, FAH,
P2RY10, OR4D10, STIP1, WFDC5, CCDC14, APBB3, PMAIP1, TSPYL5, SULT1E1, TTC23, SLC5A6, DTNB, OR4C16, PITPNM2, ZBTB7B, CACNA1B, LGI3, ZNF678, CD68, POU1F1, ZNF282, CNBD1, PBXIP1, RBM15, OR10H1,
MATN1, MRPL37, TFAP2B, OR10A2, EXOC6, B4GALNT1, KHSRP, GSPT2, ADAM19, SLC25A24, C9, PDCD4, NR1H4, MYO1B, OR4C6, HLA-DRB5, ARSD, PDHA2, CCL4L2, PCDHGA11, MBIP, EGR4, PRX, PI3, ROPN1B,
OXR1, ADRB1, HOXB9, GABRA1, DMD, ECRG4, COPA, MYOT, MTF2, NUFIP2, CDV3, CSH1, TNR, ASB12, RPL41

Gene list: PBX1 22567123 ChIP-ChIP OVCAR3 Human
Study: PMID:22567123
